histone reader activity
Aspergillus nidulans FGSC A4, Gene Ontology annotations

A chromatin adaptor activity that brings together a protein and a specific form of histone, either modified by a post-translational modification, or the unmodified form. Histone readers have roles in many processes, including in centromere function or in modulating the accessibility of cis-regulatory regions to the transcription machinery.

Identifier: GO:0140566
Synonyms: histone reader
Parent terms: is a chromatin-protein adaptor activity
Child terms with annotated genes: histone H3 reader activity (5); histone H4 reader activity (2)
Aspect: molecular function
Evidence codes: IBA biological aspect of ancestor; IEA electronic annotation

Genes annotated directly (6):
- ANIA_01984 (putative transcription regulator BDF1): enables, IBA
- yaf9 (YEATS domain-containing protein YAF9): enables, IEA
- ANIA_06675 (putative PHD finger domain protein): enables, IBA
- gcnE (histone acetyltransferase GCN5): enables, IEA
- ANIA_02278 (putative RSC complex subunit (Sth1)): enables, IEA
- ANIA_03926 (WD40 repeat domain-containing protein): enables, IBA

Further genes annotated to more specific terms (3):
ANIA_02857 ANIA_05570 ANIA_09126
